# Tonsil-L2-CD14+CD55+ FDC

Organism: Homo sapiens
Source: Enrichr library Azimuth 2023
Set type: marker genes of a cell type
Resource: https://azimuth.hubmapconsortium.org/

Genes (9):
EPHB2, GJB3, CYP4B1, VWA1, GJA4, TNFRSF9, PDPN, DNALI1, RNF207
